# Oculo cerebral dysplasia

Organism: Homo sapiens
Source: Enrichr library Rare Diseases AutoRIF ARCHS4 Predictions
Set type: genes associated with a disease
Resource: https://amp.pharm.mssm.edu/geneshot/

Genes (200):
ABAT, ABCC6, ABCG5, ABHD12B, ACSS3, ADH6, AGT, AGXT, AHSG, AK4, ALB, AMBP, APLP1, APOA2, APOB, APOC4-APOC2, APOH, APOM, ASGR1, ASGR2, ATCAY, ATP2B2, B3GAT1, B4GAT1, BEX1,
BEX3, BPIFB2, C2orf72, C4A, C5, CA11, CABP1, CAMK2A, CAMK2N1, CAMKV, CAMTA1, CD24, CEND1, CFI, COXFA4, CPLX2, CPN2, CRIPTO, CRIPTO3, CXADR, CYB5A, DIRAS2, DLG2, DNM1, DNMT3A,
DOC2A, DPPA4, ENO2, EPB41L1, F11, F2, F5, F7, FAIM2, FBXO2, FEZ1, FGA, FGL1, FKBP3, FMO5, FRAS1, FRRS1L, FTCD, G6PC1, GABRA1, GABRB3, GABRG2, GALNT17, GLB1L3, GLDC,
GNAO1, GPC3, GPT2, GRIN2A, HACD3, HAPLN4, HGFAC, HLF, HMGB3, HNF4A, HPN, IDH1, IGFBP1, INPP5F, ITIH2, ITIH3, JPH3, JPH4, KCNQ2, KIF1A, KIF5A, KLHL23, L1TD1, MAPK8IP2, MAST1,
MAT1A, MDH1, MLXIPL, MST1, MST1P2, MTA3, NANOG, NAPB, NDRG4, NECAB1, NLGN4X, NMNAT2, NR6A1, OGDHL, OLFM1, ORM2, PAH, PDZD4, PEBP1, PEG3, PGBD5, PIPOX, PLCXD1, PNMA8A, PNMA8B,
POLR3G, PPP2R2B, PPP2R2C, PROC, PRODH2, PRRT2, PSMB5, PTPN5, RAB17, RAB3A, RAB6B, RAPGEF4, RELN, RGN, RIMS3, RND2, RP11-240B13.2, RP5-1187M17.10, SALL2, SCAMP5, SCN2A, SCN2B, SELENOW, SEMA4G, SEMA6A,
SERPINA10, SERPINA11, SERPINA5, SERPINA7, SERPIND1, SERPINF2, SEZ6L2, SLC12A5, SLC13A5, SLC17A7, SLC22A17, SLC27A5, SLC38A3, SLC7A3, SLIRP, SNAP25, SNAP91, SNCB, SNRPD1, SRCIN1, SSB, STX1B, STXBP1, SULT4A1, SUMO1,
SUMO2, SV2A, SYN1, SYN2, SYP, SYT1, TAFA5, TCEAL2, TCF7L1, TERF1, TF, TMEM130, TMEM59L, TRIM71, TSPAN7, TUBB2A, TYRO3, UGP2, UGT2B10, UNC13A, USP44, VRTN, VSNL1, YWHAH, ZFP42
